# PMC3936914-1476-4598-13-33.nxml--FOXP2 FOXP2

Organism: Homo sapiens
Source: Enrichr library Rummagene transcription factors
Set type: gene sets mined from supplementary tables of open-access papers
Resource: https://rummagene.com/

Genes (22):
APPBP2, ATP2B1, CDH11, CORO1C, DNAJC13, FLRT3, HAPLN1, HOXA10, INSM1, KLF4, NRP2, OTX2, PDS5B, PELI2, PLAG1, SATB2, SEMA6A, SERTAD2, STK39, WSB1, ZHX1, ZNF827

Study: PMC3936914
